Organism: Homo sapiens
Source: Probes & Drugs

Targets (26):
- ALDH1A1 (aldehyde dehydrogenase 1 family member A1): biochemical pActivity 4.5
- ALOX15 (arachidonate 15-lipoxygenase): biochemical pActivity 4.9
- CA1 (carbonic anhydrase 1): biochemical pActivity 5.31
- CA12 (carbonic anhydrase 12): biochemical pActivity 5.11
- CA13 (carbonic anhydrase 13): biochemical pActivity 5.01
- CA2 (carbonic anhydrase 2): biochemical pActivity 4.03
- CA7 (carbonic anhydrase 7): biochemical pActivity 5.37
- CA9 (carbonic anhydrase 9): biochemical pActivity 6.21
- CASP1 (caspase 1): biochemical pActivity 4.65
- CASP7 (caspase 7): biochemical pActivity 4.75
- CYP2C19 (cytochrome P450 family 2 subfamily C member 19): biochemical pActivity 4.4
- CYP2C9 (cytochrome P450 family 2 subfamily C member 9): biochemical pActivity 4.6
- FBXO3 (F-box protein 3): biochemical pActivity 4.65
- FFP: biochemical pActivity 4.4
- HPGD (15-hydroxyprostaglandin dehydrogenase): biochemical pActivity 4.7
- HSD17B10 (hydroxysteroid 17-beta dehydrogenase 10): biochemical pActivity 5.8
- IMPA1 (inositol monophosphatase 1): biochemical pActivity 4.6
- KDM4E (lysine demethylase 4E): biochemical pActivity 5.0
- KMT2A (lysine methyltransferase 2A): biochemical pActivity 4.4
- LEF: biochemical pActivity 4.5
- MAPK1 (mitogen-activated protein kinase 1): biochemical pActivity 4.65
- MAPT (microtubule associated protein tau): biochemical pActivity 4.78
- MCL1 (MCL1 apoptosis regulator, BCL2 family member): biochemical pActivity 4.88
- MEN1 (menin 1): biochemical pActivity 4.4
- SMN1 (survival of motor neuron 1, telomeric): biochemical pActivity 4.85
- TDP1 (tyrosyl-DNA phosphodiesterase 1): biochemical pActivity 4.85

Compound: FRAXETIN
